Organism: Homo sapiens
Source: Harmonizome dataset GO Biological Process Annotations
Set type: biological process
Association: gene-biological process associations from curated gene annotations
Measurement: association by literature curation

Genes (14):
- ABCD2 (ATP binding cassette subfamily D member 2)
- AKT1 (AKT serine/threonine kinase 1)
- AKT2 (AKT serine/threonine kinase 2)
- CNR1 (cannabinoid receptor 1)
- CPT1A (carnitine palmitoyltransferase 1A)
- FABP1 (fatty acid binding protein 1)
- IRS1 (insulin receptor substrate 1)
- IRS2 (insulin receptor substrate 2)
- LONP2 (lon peptidase 2, peroxisomal)
- MTOR (mechanistic target of rapamycin kinase)
- PLIN5 (perilipin 5)
- PPARA (peroxisome proliferator activated receptor alpha)
- TWIST1 (twist family bHLH transcription factor 1)
- TYSND1 (trypsin like peroxisomal matrix peptidase 1)

Gene set: regulation of fatty acid beta-oxidation
Any process that modulates the frequency, rate or extent of fatty acid bbeta-oxidation. (Gene Ontology, GO_0031998)
Link: http://amigo.geneontology.org/amigo/term/GO:0031998
